Set: hsa-miR-3978
Species: Homo sapiens
Database: Harmonizome dataset TargetScan Predicted Nonconserved microRNA Targets
Link: http://www.targetscan.org/cgi-bin/targetscan/vert_70/targetscan.cgi?mirg=hsa-miR-3978
Set type: microRNA
Association: target gene-microRNA associations predicted using nonconserved miRNA seed sequences
Measurement: association by computational motif search

Genes (719):
CIAO2A GALE TRANK1 ORC3 TRAPPC4 MAF1 NETO1 ASF1A H2AC16 TRIM36 ANGEL2 RNF148 PCDHGA7 DGKH IRAK1BP1 FRMD5 FSTL5 GSTA3 CCDC91 PURG BTBD8 PCDHB11 GAREM1 SVEP1 PEX7
OAS1 PLCB1 SLC12A8 ATXN3L ZW10 PHTF2 STAG3L4 CPQ CDHR5 CNKSR1 LCP1 SIT1 KDM7A RNPC3 ZSCAN20 ALPK3 DPYD AGPAT4 PRIMPOL CFLAR XRRA1 HACD4 DELEC1 PYROXD1 TDP1
SMCO4 MMRN1 GPR19 DCDC1 AP3S2 ANKRD34C NOTCH2NLA DYNLT3 MBTPS1 TPTE2 NFKBIE DISC1 RBP3 PROK2 NPFFR2 NOL3 AFG2A ADAMTS9 POTEA KLF8 PHYHIPL IMPA1 PTGIS BMP2 ECT2L
MMP2 RBMX PCDHB10 FAR1 RPRD2 SMC5 SNUPN GATM CLDN22 XRN2 ZNF860 ELOVL2 UBR3 UFL1 SHC4 ARPIN-AP3S2 TPTE VSNL1 NID1 POLR2F GPNMB ZNF250 PLEKHA3 TRABD2A DPP10
ACSL1 KRTAP5-9 PROM1 LYPLAL1 GLMN HGSNAT GTSF1 SRD5A1 IL33R PPP1R18 STRIP2 ZNF587B ZNF564 TMEM168 MBLAC2 OR2L13 TNKS TULP4 RGS21 DNAJB2 ADAMTS13 TENT4B DRC11 DCK TLE5
SLC9A9 GNA13 SLC25A12 SLC17A4 DBF4B ICMT GLRA2 ISOC1 C5orf24 RIMS3 RBM19 ALG5 ARHGAP24 NDUFAF4 FXYD3 ELOVL7 RBMXL1 ZNF552 AKAP8 ACTL6A ADH1B SEMA5A KAAG1 DCAF12L1 NCR3LG1
H2AZ1 CKS1B TRIM42 ZNF136 MDFIC ZNF197 TRPV2 PATJ EDNRA SPEF2 MLN TJP1 TSPAN2 ZBED2 GIT2 CPNE3 RAB5A VWA8 IL1RAP DKK2 PPEF1 ERCC6L2 AKAP12 CYB5B NAGLU
EHBP1 TAF5L PPP2R2D RABL2A RABL2B CLDN9 TP63 COMMD10 SUMO1 SUPT3H LAMP2 FBF1 ZNF326 GDE1 PPIP5K2 APLP1 POLI HOXA1 ATP8B3 TMEM150A FBXL3 PEG3 MCMBP GOLT1B KCNK15
TPCN2 IL17A BAG2 TBCK ADGRF3 SIAE DSG1 FASLG IMMT RBAK CREBL2 NDST3 TMEM138 HGF FKBP1A FBLN7 CABLES1 MPC1 PIGW MYH11 ZNF714 SLC25A14 DOCK9 MYOC CCR4
PPP2R5C STOM MAML2 GPR3 SGPP1 PTPRQ SNX8 ZNF792 CCT5 SEC62 EBNA1BP2 GPLD1 AHR FMO4 MIA2 NUP160 ASB7 SLC25A43 ITSN2 PER3 ZNF606 TES CACNA1D ENOX2 ATG16L1
CYP4F2 SLC1A3 LANCL1 ZNF444 TAF11 HSD11B1L SLC35A5 ANO8 XRN1 TATDN1 TMOD3 CD44 GPR158 SLC25A48 TPP1 SCAI PRPS2 PHF20L1 PBOV1 KRT72 NAPG EGFL6 CEP44 TREM1 IRF8
XPNPEP2 ORMDL2 GASK1A ZNF853 GALC ZNF814 COL4A2 SOX2 BAAT KRTAP8-1 TYMS MAGEE1 IL22 HNRNPA0 NEK4 TMEM132D CYP3A5 IFNW1 ARFGEF3 SLC25A30 MLYCD BCL2L15 DNAH10 RGS12 CMTM4
DRD1 LRIG2 RPA1 GMCL1 ARSK IL6ST KDM4C PLIN5 FCRL6 GPR65 CADPS IDH3A PRICKLE2 RAB5B WDHD1 IL36B ZC3H15 CHRFAM7A ENAM MLLT10 CHRNA7 SPAG8 CCDC88A SLC4A9 UTS2B
NTRK2 ATP8A1 DIPK1A RNASEL PLEKHA5 HTR3C UBQLN4 MSL2 IFT57 SHROOM2 SRPK2 TAP2 JMY ZNF664 SARDH ZNF706 OPA1 GORAB KIF13B YIPF2 HOXD13 THTPA EPB41L2 ANXA7 TOMM20
PDE1A MAFA ESR1 GCSH ADIPOR1 CSN2 PGAP1 LINC01600 PAWR SLAIN1 CD53 ZNF785 UTP14C TADA3 CRPPA PAX8 TAP1 STMP1 CA8 P2RY12 RECQL5 AMER1 ADCY9 SETBP1 GHITM
XKR4 BRIP1 ZNF835 PAN3 PSMB2 ITGA2 PRRC2C COX5B DYNLT5 PCDH17 CRH PROK1 MBNL3 NEIL3 FRMD3 WDR33 TNFRSF19 HOXC5 PRKCA NELFCD GLDN YIPF5 DPH3P1 PSAT1 TMEM184B
GTPBP3 PDE4DIP CCDC34 RBKS FBXO33 FAM114A2 RAB3IP SEC24D ATXN10 SNAI2 LCE2C SURF6 PCDHB12 ARHGEF39 SVIL PIK3AP1 DET1 PLA2G12A TRIM32 NUDT4 TCOF1 PPTC7 EPAS1 EVI2A ANKRD46
FUT4 ANTXR1 RNF150 RAB6C MINAR1 FBXO46 CCM2L RAI14 FIGNL1 MYSM1 STON1 ANKRD42 SDR16C5 RAB1B PPFIA2 NSFL1C MOG RBPMS2 TRPC5 C12orf75 ZSCAN23 SH3BGR EHF BRINP2 BRD4
TRAT1 RPL34 GGACT DEPDC5 ELMOD2 AK2 MEGF11 DCAF17 ZNF799 LY6G6C RAP1B CDX2 UBE3A TSC22D2 STMN2 MYLK3 MOB4 CASD1 STARD9 CGN SPARCL1 CCN4 RASSF2 NMUR2 PI15
CHURC1-FNTB ACVR2A EGFLAM LCE2B G2E3 LRRTM3 ZBED11 ZNF518A NWD1 DNM3 NBN MKI67 MEST ELL AKAP13 BGN UBA6 MRPL19 DSTYK PPIA NUDT15 SPIN3 HOXA9 FNTB GSG1L
BECN1 HSPE1-MOB4 IHO1 SLC5A1 TXK CCSER1 DISP2 PHC1 UBA5 TBC1D9 MRPS33 BOD1L1 CCSAP PCDHB7 OTUD3 SPAST SLC17A8 SNRK ROBO2 SCML2 PLEKHF2 NAIP LINC03040 CTSH IDO2
MXRA7 APOBEC4 RBM23 SMIM10 FLT1 SCARA5 RBP1 ADAM30 ZNF750 PCID2 PLAAT5 MSR1 SPATS2 KRTAP1-5 ZNF443 FCMR NDUFAF5 RNF169 SYT1 XPNPEP3 ACSL4 SLC2A3 TUB ARL17A SELENOP
KNSTRN ZNF529 PTGER3 SH3BP2 RADX SLC37A4 BMX THOC3 CHN1 ZNF763 OR2C3 MTUS1 OPN3 PRP4K ABI1 AAMP RNF182 A1CF SCEL GBP6 CD34 PSMC3IP N4BP2L2 BEND7 NICN1
CAPRIN1 ODAD4 KCNA5 PPP3CA PSMA7 DDX11 SCN3A IGSF21 NSD2 TBCC PAPSS1 MAB21L1 MFAP5 MAPRE2 ZFP91 HK2 ANKMY2 PEX5L ZNF35 KPNA4 PTDSS1 DEDD POU2AF1 SHISA5 FCHO2
OAZ3 DFFA LONRF3 ZFYVE27 CER1 RS1 XPC MID1 DMRT1 NQO1 SLC2A13 CHST11 RPAIN ANKRD13A IER3IP1 ANKRD22 SOAT1 CIBAR2 AKNA ABCB11 DKK1 SIAH2 NUFIP2 SYPL1 ERI1
CD40LG USB1 CBX5 DDX20 ZBTB41 SLC18A2 HYDIN KIDINS220 OCLN RIC8A F11R TLCD5 TMCO5A SLC26A7 SACK1A FCRL1 CTNND1 DUSP28 PDCD7 TAS2R5 TANC1 CERS3 C22orf23 AFDN CTSE
PPP6C ENPP6 DNAJA2 PABPC4L CCSER2 BLNK VPS13A RACGAP1 LRATD1 CRX PRRC2B SBSPON CR2 IL33 CMYA5 PEG10 NEU1 M6PR MSN GNAT1 SDHA HKDC1 INPP5A PHACTR4 KIF2C
POLK GCSAML SPTAN1 ITPA SLC9B2 RFFL C1QTNF1 SENP7 PLOD2 PGC EDA HRH1 GFM1 PTPRM HEMK1 MAL PRKCB PHLPP2 CENATAC GARRE1 CENPB SP100 RAD23A TMEM254 UGT3A2
CTHRC1 F5 CTDSP2 C2CD4B IL6R ENTPD3 PDZD7 CYP4F3 ALOX5 THAP2 FSTL4 ADGRL2 FBXO45 LGALSL MACROH2A2 ALS2CL FBXO22 KRT6A PRR9
